GO term: Skp1-protein-hydroxyproline N-acetylglucosaminyltransferase activity
Species: Dictyostelium discoideum
Database: Gene Ontology annotations
Description: Catalysis of the reaction: UDP-N-acetylglucosamine + Skp1-protein-hydroxyproline = UDP + Skp1-protein-O-(N-acetyl-D-glucosaminyl)hydroxyproline.
Identifier: GO:0033830
Parent terms: is a acetylglucosaminyltransferase activity; is a catalytic activity, acting on a protein
Aspect: molecular function
Evidence codes: IBA biological aspect of ancestor; IDA direct assay; IEA electronic annotation

Genes annotated directly (1):
- gnt1 (GlcNAc transferase): enables, IDA (has input fpaA; has input UniProtKB:Q557E4) PMID:21247092; IEA; IBA
